Set: regulation of epidermal cell differentiation
Species: Homo sapiens
Database: Harmonizome dataset GO Biological Process Annotations 2025
Description: Any process that modulates the frequency, rate or extent of epidermal cell differentiation. (Gene Ontology, GO_0045604)
Link: http://amigo.geneontology.org/amigo/term/GO:0045604
Set type: biological process
Association: gene-biological process associations from curated gene annotations
Measurement: association by literature curation

Genes (19):
- BMP4 (bone morphogenetic protein 4)
- SFRP4 (secreted frizzled related protein 4)
- MAFF (MAF bZIP transcription factor F)
- DLL1 (delta like canonical Notch ligand 1)
- AQP3 (aquaporin 3 (Gill blood group))
- ZFP36 (ZFP36 zinc finger CCCH-type)
- KLF7 (KLF transcription factor 7)
- ROCK2 (Rho associated coiled-coil containing protein kinase 2)
- REXO2 (RNA exonuclease 2)
- KDF1 (keratinocyte differentiation factor 1)
- MAFG (MAF bZIP transcription factor G)
- SGPP1 (sphingosine-1-phosphate phosphatase 1)
- ZFP36L1 (ZFP36 like 1 zinc finger CCCH-type)
- ERRFI1 (ERBB receptor feedback inhibitor 1)
- GDF3 (growth differentiation factor 3)
- IL20 (interleukin 20)
- ROCK1 (Rho associated coiled-coil containing protein kinase 1)
- SULT2B1 (sulfotransferase family 2B member 1)
- ABCA12 (ATP binding cassette subfamily A member 12)
